Organism: Gallus gallus
Source: Gene Ontology annotations
Aspect: biological process
Evidence codes: ISS sequence or structural similarity

Genes annotated directly (1):
- CTTN (cortactin): involved in, ISS

Further genes annotated to more specific terms (21):
- ABLIM1 (actin binding LIM protein 1)
- ABLIM2 (actin binding LIM protein family member 2)
- ABLIM3 (actin binding LIM protein family member 3)
- ARHGEF6 (Rac/Cdc42 guanine nucleotide exchange factor 6)
- ARHGEF7 (Rho guanine nucleotide exchange factor 7)
- ARHGEF7L (rho guanine nucleotide exchange factor 7-like)
- CARMIL1 (capping protein regulator and myosin 1 linker 1)
- CCDC88A (coiled-coil domain containing 88A)
- CYFIP1 (cytoplasmic FMR1 interacting protein 1)
- DMTN (dematin actin binding protein)
- ITGB1 (integrin subunit beta 1)
- KIT (KIT proto-oncogene, receptor tyrosine kinase)
- MYO9B (myosin IXB)
- PARVB (parvin beta)
- PTPRO (protein tyrosine phosphatase, receptor type O)
- RAC1 (ras-related C3 botulinum toxin substrate 1 (rho family, small GTP binding protein Rac1))
- S1PR1 (sphingosine-1-phosphate receptor 1)
- SNX1 (sorting nexin 1)
- SPATA13 (spermatogenesis associated 13)
- VCL (vinculin)
- WHAMM (WAS protein homolog associated with actin, golgi membranes and microtubules)

GO term: lamellipodium organization
A process that is carried out at the cellular level which results in the assembly, arrangement of constituent parts, or disassembly of a lamellipodium. A lamellipodium is a thin sheetlike process extended by the leading edge of a crawling fibroblast; contains a dense meshwork of actin filaments.
Identifier: GO:0097581
Parent terms: is a plasma membrane bounded cell projection organization
Child terms with annotated genes: lamellipodium assembly (18); lamellipodium morphogenesis (3)
